cell-cell adhesion via plasma-membrane adhesion molecules
Mus musculus, miEAA, miRPathDB GO Biological process mature

microRNAs (5):
- mmu-miR-499-5p
- mmu-miR-1904
- mmu-miR-544-3p
- mmu-miR-208b-3p
- mmu-miR-208a-3p
